Organism: Mus musculus
Source: Enrichr library Tabula Muris
Set type: marker genes of a cell type
Resource: https://tabula-muris.ds.czbiohub.org/

Genes (82):
Ankle1, Arhgap11a, Arx, Aspm, Aurka, Aurkb, Birc5, Bub1, Bub1b, Ccnb1, Cdc25c, Cdca2, Cdca3, Cdca5, Cdca7, Cdca8, Cdk1, Cdkn3, Cenpe, Cenpf, Cenph, Cenpk, Cenpm, Cenpw, Cep55,
Chek1, Ckap2, Ckap2l, Cks1b, Cks2, Dbf4, Dlgap5, Dlx1, Dlx2, Dtl, Ect2, Esco2, Gas2l3, Gng2, Gsx2, Gtse1, Hmmr, Hnrnpa1, Igfbpl1, Igsf9, Insm1, Iqgap3, Kif11, Kif18b, Kif20b,
Kif2c, Kifc1, Lmnb1, Melk, Mex3a, Mis18bp1, Mki67, Mxd3, Ndc80, Neil3, Nek2, Nusap1, Pbk, Pif1, Plk1, Prc1, Psrc1, Shcbp1, Ska1, Sox11, Sp8, Sp9, Spc24, Spc25, St8sia2,
Stil, Top2a, Tpx2, Troap, Ttk, Ube2c, Uhrf1

Gene list: Neuronal Stem Cell Brain Non-Microglia CL:0000047
